Organism: Homo sapiens
Source: ChEA3 tissue library, all tissues
Content: genes co-expressed with the factor in samples of this tissue

Co-expressed genes (300):
HMGB1, SRP9, SUMO1, SNRPG, EIF4E, PSMA2, NBDY, H2AZ1, ACTL6A, EXOSC8, SOCS2, PSMA4, HMGN3, OSTC, C11orf58, TCEAL8, SNRPE, NDUFB6, SSB, SKP1, LDHB, EEF1E1, EIF4EP2, PRDX3, THYN1,
UBE2N, SSBP1, SRP14, BET1, CRIPTO3, NUP37, SUMO2, TOMM5, PSMB5, FKBP3, HAUS1, COA3, STMP1, MORF4L1, VRK1, RAG1, MRPL13, PSMA3, CDC123, LSM12, MRPL42, TPRKB, SRSF3, PCLAF, LSM6,
PSMB1, DGUOK, HMGN2, RAN, POMP, SS18L2, SMN1, BCCIP, ILF2, THUMPD1, LSM3, TRMT10C, UBE2V2, PAIP2, DNTT, ABRACL, APEX1, NDUFV2, ATP5F1C, TBPL1, MRPL39, GTF3C6, ENY2, PSMB6, LDHAP4,
CENPU, BEX3, LSM7, C17orf75, TMEM258, TIMCC, TMX1, CNBP, MRPL50, MAD2L1, NAE1, SNRPD1, PSMA6, PTBP2, NUTF2, MTF2, PAN3, TERF1, CACYBP, MRPS18C, MAPK1IP1L, DPY30, GMNN, MRPL1, RAG2,
LSM5, SDHD, SNRPC, FBXO3, SMAD1, AK6, RPL15, SNRPB2, SINHCAF, VDAC3, SSBP2, RAMAC, HELLS, SRSF6, HIKESHI, BUB3, CENPK, ASF1A, MRPL47, SRSF7, RBX1, POLR3G, CDC26, BARD1, PSMC1P1,
PDHB, TMSB15B, GIN1, GALNT7, COX16, SMARCE1, DCAF13, ZFAND6, CRBN, HAT1, SNRPF, POLR2G, RPL7, SMIM20, NDUFC1, ZNF286A, DNAJC8, SMN2, MSH2, USP44, PTMA, PSMA1, ACP1, SARNP, TRIM59,
CWC15, RBBP4, NDUFV2P1, CCT8, CHURC1, TMEM14B, MRPL22, GPN3, RSL24D1, PAFAH1B2, EXOSC7, SERF1A, RFC4, COPS4, NHP2, CSRP2, SNRPD2, FANCL, ANP32E, CTC-487M23.8, CXADR, TXNDC17, PIGF, DPH6, HIBCH,
THOC1, MIS18A, HNRNPA1, HNRNPDL, SEM1, PAK1IP1, PCDHGA10, SPCS2, GINS2, AC022182.2, SEPTIN7, ANKRD10, ANAPC15, ZNF232, PPA2, NR6A1, RPF2, MRPS10, PARK7, CKS2, NPM1, KGD4, SGO2, BLM, FRG1HP,
CASP2, UBE2T, SPC25, APIP, PSMC6, EIF2B3, BCAS2, PRPF40A, MRPL32, NOP10, HMGB2, ZNF738, MPHOSPH6, RTRAF, RPE, GTF2A2, GLMN, ITGB3BP, L1TD1, CENPQ, NME1, SYNJ2BP-COX16, DERL2, DAD1, RP11-217O12.1,
NUP54, SMIM8, SPCS1, NDUFA12, COPS8, HSPE1, SF3B6, SGO1, AP003068.18, EMC4, NPM1P37, METTL5, SNRPN, TMEM60, PPIL3, RP11-500M8.7, CHEK1, ATP6V1G1, ISCA2, OCIAD2, TIMM21, HPF1, ATRAID, NUDCD1, RPL3P2,
MIS18BP1, IFT25, RPL31P52, VTA1, ZMYM5, TATDN1, PRPF39, PHAX, RP11-515E23.1, LSM8, STON2, RO60, ZNF706, GTF2H2C, RP4-635E18.9, ERVMER34-1, MED4, CKS1B, SRSF10, RP11-111F16.2, TSLIG1, C6orf62, ZNF286B, ZNF121, NDUFB3,
ATP5MC1, PCNP, TLK1, RAD51AP1, NUDT15, CALM2, SLIRP, DTWD1, SRP19, XRCC5, UQCC2, BANF1, SMIM26, POLR1H, ZNF680, RPL39L, YAE1, ERG28, VPS29, CDCA7L, TASP1, ZNF626, KCTD6, ESD, UBA3

Transcription factor: ZNF22 (zinc finger protein 22)
